Organism: Saccharomyces cerevisiae S288C
Source: Gene Ontology annotations
Aspect: molecular function
Evidence codes: IDA direct assay; IEA electronic annotation; RCA reviewed computational analysis

Genes annotated directly (2):
- NMA111 (Nma111p): enables, IDA PMID:18946088
- PIM1 (ATP-dependent Lon protease PIM1): enables, RCA PMID:9620272

Genes annotated directly: enables, IEA (8):
- STE13 (Ste13p)
- PRB1 (proteinase B)
- RRT12 (Rrt12p)
- DAP2 (dipeptidyl aminopeptidase)
- YSP3 (putative subtilisin-like protease YSP3)
- IMP1 (endopeptidase catalytic subunit IMP1)
- IMP2 (endopeptidase catalytic subunit)
- KEX2 (kexin KEX2)

Further genes annotated to more specific terms (8):
- PCP1 (rhomboid protease PCP1)
- SSY5 (Ssy5p)
- ATG42 (carboxypeptidase C)
- RBD2 (putative rhomboid protease RBD2)
- KEX1
- PRC1 (carboxypeptidase C PRC1)
- NAN1 (Nan1p)
- SEC11

GO term: serine-type peptidase activity
Catalysis of the hydrolysis of peptide bonds in a polypeptide chain by a catalytic mechanism that involves a catalytic triad consisting of a serine nucleophile that is activated by a proton relay involving an acidic residue (e.g. aspartate or glutamate) and a basic residue (usually histidine).
Identifier: GO:0008236
Parent terms: is a peptidase activity; is a serine hydrolase activity
Child terms with annotated genes: serine-type endopeptidase activity (14); serine-type exopeptidase activity (3)
